Compound: OF-1
Species: Homo sapiens
Database: Probes & Drugs

Targets (4):
- BRD1 (bromodomain containing 1): biochemical pActivity 6.3
- BRD4 (bromodomain containing 4): biochemical pActivity 5.41
- BRPF1 (bromodomain and PHD finger containing 1): binding agent; biochemical pActivity 7.0; cellular pActivity 7.1
- BRPF3 (bromodomain and PHD finger containing 3): binding agent; biochemical pActivity 5.62
